# regulation of protein-containing complex disassembly

Organism: Mus musculus
Source: Gene Ontology annotations
Aspect: biological process
Evidence codes: IDA direct assay; IEA electronic annotation

Any process that modulates the frequency, rate or extent of protein complex disassembly, the disaggregation of a protein complex into its constituent components.

Genes annotated directly (1):
- Irak3 (interleukin-1 receptor-associated kinase 3): involved in, IDA PMID:12054681; IEA

Further genes annotated to more specific terms (135):
Actn2, Add1, Add2, Add3, Adrb2, Apc, Apc2, Arhgef2, Arpc2, Asph, Atg12, Atg5, Atxn7, Aurkb, Avil, Bbof1, Bmerb1, Bnip3, Calcoco2, Camsap1, Camsap2, Camsap3, Capg, Capza1, Capza1b,
Capza2, Capza3, Capzb, Carmil1, Carmil2, Ccdc88c, Cfl1, Cfl2, Cib1, Ckap2, Ckap2l, Clasp1, Clasp2, Clec16a, Cln3, Cracd, Diaph3, Dstn, Eml4, Eps8, Etf1, Evl, F2rl1, Fgf13, Flii,
Fyco1, Gas2l1, Gas2l2, Gsn, Gspt1, Hdac6, Hdgfl3, Htr1a, Igf1r, Igtp, Insr, Irgm1, Irgm2, Jmjd4, Katnb1, Kif21a, Lima1, Lmod1, Lmod2, Lmod3, Map1a, Map1b, Map1s, Map2, Map6d1,
Mid1, Mid1ip1, Mtpn, Nav3, Nes, Oga, Ogfod1, Pdxp, Per2, Phf23, Pik3ca, Plek, Plekhh2, Ppp1ca, Ppp1r10, Prr3, Rdx, Rp1, Rubcn, Scaf4, Scaf8, Scin, Sema5a, Setx, Sh3bp1,
Shfl, Shisa5, Shroom2, Smcr8, Spast, Specc1l, Spef1, Stmn2, Svil, Swap70, Taok1, Tbc1d25, Tecpr1, Tmem39a, Tmod1, Tmod2, Tmod3, Tmod4, Tnf, Tom1, Tpm1, Tpx2, Trim54, Trpv4, Ttbk2,
Twf1, Twf2, Ubqln4, Upf1, Vil1, Vill, Wdr1, Wdr47, Wnk1, Zmpste24

Identifier: GO:0043244
Parent terms: is a regulation of cellular component organization
Regulates: regulates protein-containing complex disassembly
Child terms with annotated genes: regulation of translational termination (6); regulation of termination of DNA-templated transcription (9); negative regulation of protein-containing complex disassembly (84); positive regulation of protein-containing complex disassembly (40); regulation of COPII vesicle uncoating (1); regulation of autophagosome maturation (18); regulation of protein depolymerization (96)
